# histone H3K36me/H3K36me2 demethylase activity

Organism: Bos taurus
Source: Gene Ontology annotations
Aspect: molecular function
Evidence codes: IEA electronic annotation; ISS sequence or structural similarity

Catalysis of the removal of a methyl group from a di- or a monomethyl-lysine residue at position 36 of the histone H3 protein. This is a dioxygenase reaction that is dependent on Fe(II) and 2-oxoglutarate.

Genes annotated directly (3):
- KDM2A (lysine demethylase 2A): enables, IEA
- KDM2B (lysine demethylase 2B): enables, IEA
- RIOX1 (ribosomal oxygenase 1): enables, IEA; ISS

Identifier: GO:0140680
Synonyms: histone H3-di/monomethyl-lysine-36 demethylase activity
Parent terms: is a histone H3K36 demethylase activity
